Organism: Homo sapiens
Source: Probes & Drugs

Targets (4):
- KMT2A (lysine methyltransferase 2A): biochemical pActivity 4.4
- MEN1 (menin 1): biochemical pActivity 4.4
- MAPT (microtubule associated protein tau): biochemical pActivity 5.45
- FBXO3 (F-box protein 3): biochemical pActivity 4.4

Compound: PD228849
